Organism: Homo sapiens
Source: Rat Genome Database disease ontology annotations
Evidence codes: IAGP association of genotype and phenotype

Genes annotated directly (1):
- TMEM94 (transmembrane protein 94): IAGP from ClinVar; IAGP from OMIM; IAGP from ClinVar PMID:25741868; 1 more

Disease: Intellectual Developmental Disorder with Cardiac Defects and Dysmorphic Facies
Identifier: DOID:9001399
Synonyms: IDDCDF; TMEM94-RELATED CONDITION
Parent terms: is a intellectual disability; is a congenital heart disease; is a Facies
